NKAPP1 (Homo sapiens): relations recorded in MSigDB transcription factor motif sets

NKAPP1 has its expression controlled by FOXF2; FOXJ1; PAX4.